Organism: Homo sapiens
Source: miEAA, miRPathDB GO Biological process mature

microRNAs (19):
- hsa-miR-101-3p
- hsa-miR-130a-3p
- hsa-miR-145-5p
- hsa-miR-146a-5p
- hsa-miR-181a-5p
- hsa-miR-199a-5p
- hsa-miR-200a-5p
- hsa-miR-200c-3p
- hsa-miR-204-5p
- hsa-miR-214-3p
- hsa-miR-219a-5p
- hsa-miR-33b-5p
- hsa-miR-34a-3p
- hsa-miR-34a-5p
- hsa-miR-34c-5p
- hsa-miR-449a
- hsa-miR-524-5p
- hsa-miR-561-3p
- hsa-miR-9-5p

microRNA set: regulation of heart morphogenesis
